microRNA: rno-miR-181d-3p
Species: Rattus norvegicus
Database: miRDB v6.0
Method: targets predicted by MirTarget, scored from 50 to 100; a score above 80 is most likely real

Predicted targets, score 80 to 90 (5):
- Arhgef25 (Rho guanine nucleotide exchange factor 25)
- C15h14orf93 (similar to human chromosome 14 open reading frame 93)
- Dot1l (DOT1 like histone lysine methyltransferase)
- Gimap8 (GTPase, IMAP family member 8)
- Phka1 (phosphorylase kinase regulatory subunit alpha 1)

Predicted targets, score 90 to 100 (1):
- Atp6v1g2 (ATPase H+ transporting V1 subunit G2)
